Organism: Homo sapiens
Source: ChEA3 tissue library, hematopoietic
Content: genes co-expressed with the factor in samples of this tissue

Co-expressed genes (300):
LL22NC03-84E4.8, RP11-23A22.1, RP11-281O15.2, RP11-114F3.5, RP11-366I13.3, GAGE12B, POLA1, RP11-665C14.1, NUDT7, U82695.5, ALG10B, RP11-163E9.2, MYL6P2, APEX2, RP11-475I24.9, SPDL1, RP11-157L10.1, RP11-552O4.2, CHCHD6, KTI12, GCOM1, OR8B1P, PPP2R5D, CTA-313A17.2, RP11-704M14.2,
RPL31P50, PHF20, CRACD, CSNK1A1L, CSTF1, BTF3P10, RP11-781E19.1, CRYZ, RPL36AP10, OR7E5P, TFB1M, AGTR1, RP3-435K13.1, OR7E11P, CTD-2528L19.4, EOLA2, HPN, METTL13, MIMS2, ZNF816, RNF125, ITPR1, RP11-812I20.2, MUM1, RP11-555K12.2,
TTC27, DYRK4, ELOVL5, RPL13AP, RP11-462L8.2, HSPA8P11, RP11-510M2.8, AC078899.4, PRKCQ, RP11-526K21.2, PIR, HSP90AB1, RP11-1099M24.8, ZNF7, CTD-2200P10.1, TMEM234, TBP, TBC1D26, CTD-2555K7.1, RPS3AP33, MARK3P1, MC2R, DHRS7B, HSD17B12, NMI,
B3GNT5, PNRC2, CABP5, RP11-807C20.2, RP11-123N4.4, FAM197Y9, IGSF5, METTL22, AC017035.2, ZNF227, POM121B, NEK1, NCSTN, MLNR, CASP2, SIDT2, RNF32, RP11-330C7.3, ICA1, TMEM98, LURAP1, HMGB3P24, RP11-402G3.4, AGL, HMGB1P21,
MIER2, CBX3P7, ADH5P4, MRPL39, TPRKB, ZNF804A, AC138623.1, RP11-90K18.1, RPL22P11, RP11-340C20.3, MRPL16, SUMO2P2, ZPBP2, RP11-83M16.3, RP11-122G18.7, ACVR1, ZBTB14, AC133551.1, ARB2A, TP53TG3F, SLC17A7, RPL36P2, NFATC3, ZNF74, RP11-324J13.1,
CASKP1, RP11-359H3.1, RPL7P38, RCC2P1, EPCIP, AADAT, IDH1, FAIM, DSE, CDH4, RPL35AP22, MARS1, RP11-616K22.1, BCL11A, PANK3, SPATS2, RP11-411B10.4, RPS26P47, ZNF717, RP11-163E9.1, SHLD2P2, MARCHF10, TAB2, HNRNPA1P8, RP11-710E1.1,
CPLX4, RP11-524O24.2, PSMD5, AC020983.5, ZNF157, RP13-258O15.1, RPS26P8, RP11-546B8.1, RPL12P46, RP11-324F21.1, RPS26P3, SLC25A44, ZNF136, ZSCAN20, PCDHB19P, RPL7P42, AP3B2, RP11-215A21.2, DYDC2, CCDC190, VANGL2, WEE1, SNX6, DGKE, RP5-828K20.1,
MSNP1, ATF7IP2, PNLIPRP1, FAM197Y3, CELA2B, RPL26P19, RP11-460G11.2, THAP5, KRT18P59, ZDHHC15, NBR1, R3HDM1, CTD-2542C24.3, PMS2P2, EPHX4, TCEANC, TLL2, ZNF812P, IMPDH2, RP11-208G20.2, POGLUT2, FAM219B, CASD1, GSC2, RP11-635N19.2,
RBM34, RABGAP1L, NT5C3AP1, FCF1P2, ULK4, RPS26P31, RP11-92K2.2, C3orf18, DCTN2, MYLK, RP11-170N16.1, CUTC, CLBA1, MLLT10P1, RPSAP4, ZNF734P, TMEM165, RPL5P7, GALNT16, ERVW-1, C4orf33, RP11-366L18.1, FTH1P4, ZBTB20, RP5-849H19.2,
H2AZP5, AC006116.20, MLLT10P2, NDUFC1, SRIP2, RTTN, AC073900.4, AF146191.6, TATDN1, PPM1L, EEF1GP8, AURKA, NUP62CL, AC083899.3, ALDOC, POU5F1P7, RP13-77O11.12, MTND4LP20, AC093084.1, IGLJ5, ZNF737, RP11-366M4.18, TES, ACTRT2, IPO5P1,
CERS5, AC125238.2, KRTAP10-13P, VN1R28P, EGFL8, DAQB-143M3.10, RP11-448K10.1, OR8D2, H3P16, LARP7P4, RP11-112J1.3, RP11-402P6.9, RBMXP2, RP11-349N19.2, RP11-753C18.8, RPS28P1, CYP46A4P, RP11-307N16.7, RP11-323K10.1, KRTAP20-3, OR5BN2P, CTD-2593A12.2, RPL7AP4, ZNRF2P3, SP3,
RP11-697E23.1, DHRS1, MSANTD2P1, IMMP2L, OR2A3P, RP11-517B11.6, RPS11P6, EEF1A1P6, POM121L12, RP11-737F10.1, DBIL5P2, SSU72L3, KLK8, POM121C, SMARCE1, RP11-655M14.14, MIPEPP2, RP3-450M14.1, ATP7A, OR4M1, CH507-216K13.1, NAA35, ZCCHC13, RPL7P26, RP11-299A16.1

Transcription factor: ZNF420 (zinc finger protein 420)
